Organism: Xenopus tropicalis
Source: Alliance of Genome Resources disease annotations
Evidence codes: IEA electronic annotation

Associated genes (4):
- lmna (lamin A/C): implicated via orthology, IEA based on LMNA (Hsa), LamC (Dme)
- lmnb1 (lamin B1): implicated via orthology, IEA based on LamC (Dme)
- lmnb2 (lamin B2): implicated via orthology, IEA based on LamC (Dme)
- lmnb3 (lamin B3): implicated via orthology, IEA based on LamC (Dme)

Disease: autosomal dominant Emery-Dreifuss muscular dystrophy 2
An Emery-Dreifuss muscular dystrophy that has material basis in an autosomal dominant mutation of the LMNA gene on chromosome 1q22.
Identifier: DOID:0070247
Synonyms: autosomal dominant limb-girdle muscular dystrophy type 1B; EDMD2; EMD2; Emery Dreifuss muscular dystrophy 2; Emery-Dreifuss muscular dystrophy, autosomal dominant; Hauptmann-Thannhauser muscular dystrophy
Parent terms: is a autosomal dominant limb-girdle muscular dystrophy; is a Autosomal Emery-Dreifuss Muscular Dystrophy
